NKX2-3 (Homo sapiens): relations recorded in MSigDB transcription factor motif sets

NKX2-3 has its expression controlled by CDC5L; E4F1; HAND1; ITGAL; LEF1; MYC; PAX3; SP1; TP53.